Organism: Homo sapiens
Source: Enrichr library Cancer Cell Line Encyclopedia
Set type: genes highly expressed in a cancer cell line relative to other lines
Resource: https://portals.broadinstitute.org/ccle/home

Genes (157):
CCDC8, PCDHB6, ATOH8, GPATCH1, IL1R1, LGR5, ULBP3, TBC1D12, SLC6A12, TACC3, TSEN54, PCDHB3, NYX, CCDC198, ADAMTS9-AS2, LRCH2, TMEM129, IGF2BP2-AS1, AFF1, RECQL5, URI1, CARD18, CDH16, SOD3, CDKL2,
HTR2B, DDX41, PAX8, CASKIN2, TSHR, PAPPA2, CACNA2D2, RASSF9, PAPOLB, LOC100133311, PDE1A, SRP68, ZNF346, ATG13, SST, ZNF574, KDM4D, SEMA3F, MYNN, RAPGEF3, PLA1A, SGK2, LOC723809, GAL3ST3, ERBB4,
NMT1, DDX24, NR3C2, ROR2, COBLL1, SARS2, FGF18, PEG3-AS1, CILP, PLA2G15, HOXA11-AS, GALK1, RAB24, SLC48A1, TMEM37, RAB11FIP2, CCDC43, EMX2, CCNE1, PAQR8, FILIP1L, PRSS35, MAB21L3, SMAD6, ALDH1A2,
RASL11A, SLC38A4, KCNJ16, CDKL1, SEMA3G, SLC26A7, PLEKHF1, ENO1, SH3GL3, ZNF576, EFTUD2, LOC100505967, PAX2, LINC00472, C19orf12, RNF168, CLASRP, ZFP42, TCEAL2, SLC7A6, TAFA4, EMX2OS, FCGBP, POP4, CTAGE1,
SIRT2, ZNF423, GMPPB, ADORA1, CD1D, POFUT1, HOXA6, EGFLAM, GPR143, POLR2E, RNF144B, MAL, MRPL38, ACSBG1, SPON1, ROMO1, OLFML1, SLC7A8, LHX1, WBP2, RBSN, HMGCS2, BCAM, RBP2, GABRB2,
SHISA3, ARHGAP28, S100A5, KAAG1, EGOT, SAP30BP, SLC14A2, SNTA1, PVR, MAG, LOC100507254, SFMBT1, SPX, ADAMTS12, NAALAD2, PDCD5, ASPNAT, PDLIM7, LOC100506694, FAM193B, ZNF507, DMAC2, SLC6A13, TMEM94, ITIH3,
SAP25, SLC39A8, KCNA5, ZNF205, COLEC12, COL26A1, UNK

Gene list: FUOV1 OVARY
